Organism: Homo sapiens
Source: Enrichr library Azimuth Cell Types 2021
Set type: marker genes of a cell type
Resource: https://azimuth.hubmapconsortium.org/

Genes (10):
- KLHDC8B (kelch domain containing 8B)
- GPC6 (glypican 6)
- NDNF (neuron derived neurotrophic factor)
- ADAM12 (ADAM metallopeptidase domain 12)
- VIP (vasoactive intestinal peptide)
- PROX1-AS1 (PROX1 antisense RNA 1)
- ST6GALNAC5 (ST6 N-acetylgalactosaminide alpha-2,6-sialyltransferase 5)
- TRPC7 (transient receptor potential cation channel subfamily C member 7)
- CNTN5 (contactin 5)
- CHRNA2 (cholinergic receptor nicotinic alpha 2 subunit)

Gene list: VIP+ KLHDC8B+ Layer 1 GABAergic Neuron CL0000617
